Organism: Homo sapiens
Source: Orphanet rare diseases and associated genes

Associated genes (1):
- COL2A1 (collagen type II alpha 1 chain): disease-causing germline mutation(s), PMID:9800905 PMID:21671392

Disease: Stickler syndrome type 1
Identifier: ORPHA:90653
Parent terms: is a Stickler syndrome; is a Musculoskeletal disease with cataract; is a Type 2 collagen-related bone disorder
